Organism: Rattus norvegicus
Source: Gene Ontology annotations
Aspect: biological process
Evidence codes: IDA direct assay; IEA electronic annotation; IMP mutant phenotype; ISO sequence orthology; ISS sequence or structural similarity

Genes annotated directly (8):
- Cxcl10 (C-X-C motif chemokine ligand 10): involved in, IDA PMID:9288136
- Cxcr2 (C-X-C motif chemokine receptor 2): involved in, IDA PMID:17496165; IMP PMID:17717298
- F2rl1 (F2R like trypsin receptor 1): involved in, IEA; ISO
- F7 (coagulation factor VII): involved in, IEA; ISO
- Gpsm3 (G-protein signaling modulator 3): acts upstream of or within, ISO
- Il4 (interleukin 4): involved in, IEA
- Mdk (midkine): involved in, ISS; IEA; ISO
- Ptn (pleiotrophin): involved in, ISS; ISO

Genes annotated directly: involved in, ISO (4):
- Edn2 (endothelin 2)
- Edn3 (endothelin 3)
- Xcl1 (X-C motif chemokine ligand 1)
- Zfp580 (zinc finger protein 580)

Further genes annotated to more specific terms (94):
Adam10 Adam17 Aif1 Akirin1 Ano6 App C1qbp C3ar1 C5ar1 Calr Camk1d Ccl1 Ccl19 Ccl2 Ccl21 Ccl27 Ccl3 Ccl4 Ccl5 Ccl7 Ccr1 Ccr1l1 Ccr2 Ccr6 Ccr7
Cd74 Cmklr1 Creb3 Csf1 Csf1r Cx3cl1 Cx3cr1 Cxcl12 Cxcl13 Cxcl14 Cxcl17 Dapk2 Defb25 Defb43 Dnm1l Dysf Edn1 Ednra Fpr2 Gas6 Hmgb1 Il12a Il1b Il23a Il34
Lbp Lgals5 Lgmn Mapk1 Mapk3 Mcu Mospd2 Mstn Myo1f Nckap1l Nedd9 Oxsr1 Perp Pgf Pla2g7 Ppbp Ptk2 Ptk2b Ptprj Rac1 Rac2 Rarres2 Ripor2 S100a14 Sell
Serpine1 Slamf1 Spi1 Stk39 Swap70 Thbs1 Thbs4 Tirap Tmem102 Tnfsf14 Tnfsf18 Trem1 Trpv4 Vegfa Vegfb Vegfc Vegfd Wnk1 Wnt5a

GO term: positive regulation of leukocyte chemotaxis
Any process that activates or increases the frequency, rate, or extent of leukocyte chemotaxis.
Identifier: GO:0002690
Synonyms: positive regulation of immune cell chemotaxis; positive regulation of leucocyte chemotaxis; up regulation of leukocyte chemotaxis; up-regulation of leukocyte chemotaxis; upregulation of leukocyte chemotaxis
Parent terms: is a positive regulation of leukocyte migration; is a regulation of leukocyte chemotaxis; is a positive regulation of chemotaxis
Regulates: positively regulates leukocyte chemotaxis
Child terms with annotated genes: positive regulation of macrophage chemotaxis (23); positive regulation of mast cell chemotaxis (7); positive regulation of granulocyte chemotaxis (33); positive regulation of monocyte chemotaxis (24); positive regulation of lymphocyte chemotaxis (21); positive regulation of dendritic cell chemotaxis (10)
